GO term: chemokine receptor binding
Species: Danio rerio
Database: Gene Ontology annotations
Description: Binding to a chemokine receptor.
Identifier: GO:0042379
Parent terms: is a G protein-coupled receptor binding; is a cytokine receptor binding
Child terms with annotated genes: chemokine activity (32); CXCR chemokine receptor binding (2); CCR chemokine receptor binding (1)
Aspect: molecular function
Evidence codes: IEA electronic annotation

Genes annotated directly (2):
- ccl19a.2 (C-C motif chemokine ligand 19a, tandem duplicate 2): enables, IEA
- ccl20a.4 (C-C motif chemokine ligand 20a, duplicate 4): enables, IEA

Further genes annotated to more specific terms (31):
- ccl19b (C-C motif chemokine ligand 19b)
- ccl20l (C-C motif chemokine ligand 20-like)
- ccl25a (C-C motif chemokine ligand 25a)
- ccl25b (C-C motif chemokine ligand 25b)
- ccl27a (C-C motif chemokine ligand 27a)
- ccl32b.3 (chemokine (C-C motif) ligand 32b, duplicate 3)
- ccl33.2 (chemokine (C-C motif) ligand 33, duplicate 2)
- ccl33.3 (chemokine (C-C motif) ligand 33, duplicate 3)
- ccl34b.1 (chemokine (C-C motif) ligand 34b, duplicate 1)
- ccl34b.4 (chemokine (C-C motif) ligand 34b, duplicate 4)
- ccl34b.8 (chemokine (C-C motif) ligand 34b, duplicate 8)
- ccl36.1 (chemokine (C-C motif) ligand 36, duplicate 1)
- ccl38.1 (chemokine (C-C motif) ligand 38, duplicate 1)
- ccl38a.3 (chemokine (C-C motif) ligand 38, duplicate 3)
- ccl38a.4 (chemokine (C-C motif) ligand 38, duplicate 4)
- ccl38a.5 (chemokine (C-C motif) ligand 38, duplicate 5)
- ccl39.2 (chemokine (C-C motif) ligand 39, duplicate 2)
- ccl39.6 (chemokine (C-C motif) ligand 39, duplicate 6)
- cxcl-c13b (CXC chemokine 13b)
- cxcl11.1 (C-X-C motif chemokine ligand 11, tandem duplicate 1)
- cxcl11.3 (C-X-C motif chemokine ligand 11, tandem duplicate 3)
- cxcl11.4 (C-X-C motif chemokine ligand 11, tandem duplicate 4)
- cxcl11.6 (C-X-C motif chemokine ligand 11, tandem duplicate 6)
- cxcl11.7 (C-X-C motif chemokine ligand 11, tandem duplicate 7)
- cxcl11.8 (C-X-C motif chemokine ligand 11, tandem duplicate 8)
- cxcl13 (C-X-C motif chemokine ligand 13)
- cxcl18a.1 (chemokine (C-X-C motif) ligand 18a, duplicate 1)
- cxcl8a (C-X-C motif chemokine ligand 8a)
- cxcl8b.1 (C-X-C motif chemokine ligand 8b, tandem duplicate 1)
- cxl34c (CX chemokine ligand 34c)
- nes (nestin)
